SMC family protein binding
Drosophila melanogaster, Gene Ontology annotations

Binding to a protein from the structural maintenance of chromosomes (SMC) family, a group of chromosomal ATPases with a role in mitotic chromosome organization.

Identifier: GO:0043221
Synonyms: structural maintenance of chromosomes family protein binding
Parent terms: is a protein binding
Aspect: molecular function
Evidence codes: IPI physical interaction

Genes annotated directly (1):
- solo (sisters on the loose): enables, IPI with SMC1 PMID:23874232
